positive regulation of nucleocytoplasmic transport
Homo sapiens, Harmonizome dataset GO Biological Process Annotations 2015

Any process that activates or increases the frequency, rate or extent of the directed movement of substances between the nucleus and the cytoplasm. (Gene Ontology, GO_0046824)

Link: http://amigo.geneontology.org/amigo/term/GO:0046824
Set type: biological process

Genes (100):
NEDD4, BAMBI, RBCK1, SMAD3, LACRT, NODAL, TLR9, WNT3A, CHP2, TGFB3, IL18R1, ZPR1, SMO, PIK3R1, TLR7, EDAR, TEK, ANP32B, RHOA, ZIC1, CCL19, TNFSF14, HSP90AB1, EGFR, PPP3R1,
KANK1, HYAL2, EGF, JUP, MED1, RIGI, BMPR1A, UBR5, TNF, TLR4, IL12B, SFN, NLRP12, KHDRBS1, TLR3, CSF3, IL1B, CDH1, PPP3CB, PARP1, AKAP6, RBPMS, PIK3R2, TRIP6, PRKACA,
GREM1, TLR2, EMD, BMP4, SPHK1, SEMA5A, TCF7L2, MDM2, RAPGEF3, IPO5, GAS6, PTGS2, IL6, SLC9A1, PPP3CA, TGFB1, CHERP, TPR, LEP, ERBB4, DACT1, TGFBR1, UACA, EDA, NCBP2,
DAB2, SHH, TRIM28, XPO4, GSK3B, CAMK4, FLNA, IL18, KPNA1, SFRP2, ECT2, STING1, MAPK14, DMAP1, IGF1, GLI3, MAVS, TNFRSF1A, CD27, CDK1, JAK2, HDAC3, SMAD4, CAMK1, IL23A
